# beta2-adrenergic receptor activity

Organism: Rattus norvegicus
Source: Gene Ontology annotations
Aspect: molecular function
Evidence codes: IBA biological aspect of ancestor; IDA direct assay; IEA electronic annotation; ISO sequence orthology; ISS sequence or structural similarity

Combining with epinephrine or norepinephrine to initiate a change in cell activity via activation of a G protein, with pharmacological characteristics of beta2-adrenergic receptors.

Genes annotated directly (2):
- Gpr88 (G-protein coupled receptor 88): enables, ISS; ISO
- Adrb2 (adrenoceptor beta 2): enables, IDA PMID:12514203; IDA PMID:12875885; IDA PMID:6247002; IEA; 2 more

Identifier: GO:0004941
Synonyms: beta2 adrenoceptor
Parent terms: is a beta-adrenergic receptor activity
